Organism: Homo sapiens
Source: Harmonizome dataset DisGeNET Gene-Disease Associations
Set type: disease
Association: gene-disease associations curated from genetic association studies
Measurement: genetic association by data aggregation from genome-wide association and other genetic association studies

Genes (41):
- TRPA1 (transient receptor potential cation channel subfamily A member 1)
- ADCY6 (adenylate cyclase 6)
- FLCN (folliculin)
- MCL1 (MCL1 apoptosis regulator, BCL2 family member)
- RAI1 (retinoic acid induced 1)
- UBA5 (ubiquitin like modifier activating enzyme 5)
- UBB (ubiquitin B)
- CTNNB1 (catenin beta 1)
- TYRP1 (tyrosinase related protein 1)
- MEGF10 (multiple EGF like domains 10)
- NGLY1 (N-glycanase 1)
- NECTIN1 (nectin cell adhesion molecule 1)
- NT5E (5'-nucleotidase ecto)
- DLX4 (distal-less homeobox 4)
- TRPM8 (transient receptor potential cation channel subfamily M member 8)
- TSEN54 (tRNA splicing endonuclease subunit 54)
- APOE (apolipoprotein E)
- GRHL3 (grainyhead like transcription factor 3)
- TSEN2 (tRNA splicing endonuclease subunit 2)
- ASIC3 (acid sensing ion channel subunit 3)
- TAF1 (TATA-box binding protein associated factor 1)
- TRPV1 (transient receptor potential cation channel subfamily V member 1)
- EXOSC9 (exosome component 9)
- TAC1 (tachykinin precursor 1)
- IRF6 (interferon regulatory factor 6)
- CNTNAP1 (contactin associated protein 1)
- ATP2B3 (ATPase plasma membrane Ca2+ transporting 3)
- NACC1 (nucleus accumbens associated 1)
- MSX1 (msh homeobox 1)
- CDKL5 (cyclin dependent kinase like 5)
- TP63 (tumor protein p63)
- DLG1 (discs large MAGUK scaffold protein 1)
- TANGO2 (transport and golgi organization 2 homolog)
- ARHGAP29 (Rho GTPase activating protein 29)
- ASAH1 (N-acylsphingosine amidohydrolase 1)
- TBPL1 (TATA-box binding protein like 1)
- ASIC1 (acid sensing ion channel subunit 1)
- TSEN34 (tRNA splicing endonuclease subunit 34)
- BMP4 (bone morphogenetic protein 4)
- CDH1 (cadherin 1)
- ADNP (activity dependent neuroprotector homeobox)

Set: Oropharyngeal Dysphagia
Link: https://www.disgenet.org/browser/0/1/0/C0267071
